D-glyceric aciduria ORPHA:941
Homo sapiens, Enrichr library Orphanet Augmented 2021

Set type: genes associated with a disease
Resource: http://www.orphadata.org/

Genes (101):
- CYBC1 (cytochrome b-245 chaperone 1)
- GUCD1 (guanylyl cyclase domain containing 1)
- TCIRG1 (T cell immune regulator 1, ATPase H+ transporting V0 subunit a3)
- AMDHD2 (amidohydrolase domain containing 2)
- LIME1 (Lck interacting transmembrane adaptor 1)
- TSSC4 (tumor suppressing subtransferable candidate 4)
- TRABD (TraB domain containing)
- TOR2A (torsin family 2 member A)
- OGFOD2 (2-oxoglutarate and iron dependent oxygenase domain containing 2)
- GALK1 (galactokinase 1)
- ZDHHC12 (zDHHC palmitoyltransferase 12)
- SLC25A20 (solute carrier family 25 member 20)
- TEX264 (testis expressed 264, ER-phagy receptor)
- ZGPAT (zinc finger CCCH-type and G-patch domain containing)
- APOM (apolipoprotein M)
- CYB561D2 (cytochrome b561 family member D2)
- ADCK5 (aarF domain containing kinase 5)
- HDAC10 (histone deacetylase 10)
- LYPLA2 (lysophospholipase 2)
- MSRB1 (methionine sulfoxide reductase B1)
- RGS14 (regulator of G protein signaling 14)
- CCDC22 (CCC complex scaffolding subunit CCDC22)
- IGFLR1 (IGF like family receptor 1)
- ACADS (acyl-CoA dehydrogenase short chain)
- ARHGEF1 (Rho guanine nucleotide exchange factor 1)
- EDEM2 (ER degradation enhancing alpha-mannosidase like protein 2)
- ARAF (A-Raf proto-oncogene, serine/threonine kinase)
- PSMB10 (proteasome 20S subunit beta 10)
- TNIP2 (TNFAIP3 interacting protein 2)
- UNC5CL (unc-5 family C-terminal like)
- SIGIRR (single Ig and TIR domain containing)
- BRMS1 (BRMS1 transcriptional repressor and anoikis regulator)
- GLYCTK (glycerate kinase)
- SLC35H1 (solute carrier family 35 member H1)
- GALT (galactose-1-phosphate uridylyltransferase)
- ZBTB48 (zinc finger and BTB domain containing 48)
- DGAT1 (diacylglycerol O-acyltransferase 1)
- MOGS (mannosyl-oligosaccharide glucosidase)
- YJU2B (YJU2 splicing factor homolog B)
- DHRS4 (dehydrogenase/reductase 4)
- TTC38 (tetratricopeptide repeat domain 38)
- PPP4C (protein phosphatase 4 catalytic subunit)
- NADK (NAD kinase)
- FPGS (folylpolyglutamate synthase)
- TMEM120A (transmembrane protein 120A)
- LMF2 (lipase maturation factor 2)
- GCHFR (GTP cyclohydrolase I feedback regulator)
- TMEM86B (transmembrane protein 86B)
- TYK2 (tyrosine kinase 2)
- MIIP (migration and invasion inhibitory protein)
- ICAM3 (intercellular adhesion molecule 3)
- GPR108 (G protein-coupled receptor 108)
- CLDN15 (claudin 15)
- STARD3 (StAR related lipid transfer domain containing 3)
- NAPRT (nicotinate phosphoribosyltransferase)
- TEPSIN (TEPSIN adaptor related protein complex 4 accessory protein)
- TWF2 (twinfilin actin binding protein 2)
- TTC31 (tetratricopeptide repeat domain 31)
- GUSB (glucuronidase beta)
- SCO2 (synthesis of cytochrome C oxidase 2)
- ORM2 (orosomucoid 2)
- CTDSP1 (CTD small phosphatase 1)
- PGLS (6-phosphogluconolactonase)
- RNPEPL1 (arginyl aminopeptidase like 1)
- C8G (complement C8 gamma chain)
- NLRP6 (NLR family pyrin domain containing 6)
- FUOM (fucose mutarotase)
- SHKBP1 (SH3KBP1 binding protein 1)
- ZNF408 (zinc finger protein 408)
- SPSB3 (splA/ryanodine receptor domain and SOCS box containing 3)
- IKBKG (inhibitor of nuclear factor kappa B kinase regulatory subunit gamma)
- ACAA1 (acetyl-CoA acyltransferase 1)
- AMN (amnion associated transmembrane protein)
- DUS3L (dihydrouridine synthase 3 like)
- STX10 (syntaxin 10)
- ARSA (arylsulfatase A)
- CHMP6 (charged multivesicular body protein 6)
- SLC67A1 (solute carrier family 67 member 1)
- SULT1A2 (sulfotransferase family 1A member 2)
- KDM8 (lysine demethylase 8 (putative))
- ARHGAP45 (Rho GTPase activating protein 45)
- RASSF7 (Ras association domain family member 7)
- GMIP (GEM interacting protein)
- FAM174C (family with sequence similarity 174 member C)
- GPATCH3 (G-patch domain containing 3)
- SIRT6 (sirtuin 6)
- ETHE1 (ETHE1 persulfide dioxygenase)
- CNPPD1 (cyclin Pas1/PHO80 domain containing 1)
- ACBD4 (acyl-CoA binding domain containing 4)
- GGT1 (gamma-glutamyltransferase 1)
- TEN1 (TEN1 subunit of CST complex)
- SIPA1 (signal-induced proliferation-associated 1)
- AUP1 (AUP1 lipid droplet regulating VLDL assembly factor)
- GSDMD (gasdermin D)
- CSK (C-terminal Src kinase)
- PEX16 (peroxisomal biogenesis factor 16)
- SELENOO (selenoprotein O)
- MAN2B1 (mannosidase alpha class 2B member 1)
- ASL (argininosuccinate lyase)
- PPP1CA (protein phosphatase 1 catalytic subunit alpha)
- ZFAND2B (zinc finger AN1-type containing 2B)
